Organism: Homo sapiens
Source: Harmonizome dataset GO Biological Process Annotations 2015
Set type: biological process

Genes (13):
ATP6V0A1 ATP6V0A2 ATP6V0A4 ATP6V0E1 ATP6V0E2 ATP6V1H CLIC4 CLN3 CLN5 CLN6 PPT1 SLC11A1 TCIRG1

Gene set: vacuolar acidification
Any process that reduces the pH of the vacuole, measured by the concentration of the hydrogen ion. (Gene Ontology, GO_0007035)
Link: http://amigo.geneontology.org/amigo/term/GO:0007035
